# negative regulation of programmed cell death

Organism: Mus musculus
Source: Gene Ontology annotations
Aspect: biological process
Further genes annotated only to more specific terms: 1080
Evidence codes: IBA biological aspect of ancestor; IDA direct assay; IEA electronic annotation; IGI genetic interaction; IMP mutant phenotype; ISO sequence orthology; ISS sequence or structural similarity

Any process that stops, prevents, or reduces the frequency, rate or extent of programmed cell death, cell death resulting from activation of endogenous cellular processes.

Genes annotated directly (25):
- Bnip3l (BCL2/adenovirus E1B interacting protein 3-like): acts upstream of or within, ISO
- Amigo2 (adhesion molecule with Ig like domain 2): involved in, ISO; ISS PMID:12843293
- Tm7sf3 (transmembrane 7 superfamily member 3): involved in, IMP PMID:21853325; IMP PMID:27740623; IBA; ISO
- Ntf5 (neurotrophin 5): acts upstream of or within, IDA PMID:24378336 | involved in, IEA
- Tmem109 (transmembrane protein 109): acts upstream of or within, ISO PMID:23542032
- Kit (Kit proto-oncogene receptor tyrosine kinase): acts upstream of or within, IGI with Bax (negatively regulates programmed cell death) PMID:14660547; IMP (negatively regulates programmed cell death) PMID:18308723
- Dnaja3 (DnaJ heat shock protein family (Hsp40) member A3): acts upstream of or within, IMP PMID:14993262 | involved in, IEA
- Mecom (MDS1 and EVI1 complex locus): involved in, ISS; ISO
- Sycp2l (synaptonemal complex protein 2-like): acts upstream of or within, IMP PMID:26362258
- Ngf (nerve growth factor): involved in, IEA
- Ncam1 (neural cell adhesion molecule 1): involved in, ISO
- Pou4f1 (POU domain, class 4, transcription factor 1): involved in, IMP PMID:17145718
- Dpp8 (dipeptidylpeptidase 8): involved in, IEA; ISO
- Notch1 (notch 1): acts upstream of or within, IMP PMID:7789282
- Tsc22d1 (TSC22 domain family, member 1): acts upstream of, IMP PMID:19745830
- Plcg2 (phospholipase C, gamma 2): acts upstream of or within, IMP (negatively regulates programmed cell death) PMID:12928432
- Vegfa (vascular endothelial growth factor A): involved in, ISO
- Dpp9 (dipeptidylpeptidase 9): involved in, IEA; ISO
- Bdnf (brain derived neurotrophic factor): acts upstream of or within, IMP PMID:24378336 | involved in, IEA
- Bnip3 (BCL2/adenovirus E1B interacting protein 3): acts upstream of or within, ISO
- Wnt9a (WNT family member 9A): acts upstream of or within, IDA PMID:19422823
- Tmem132a (transmembrane protein 132A): involved in, ISO
- Pax2 (paired box 2): acts upstream of or within, IMP PMID:16672320
- Becn1 (beclin 1, autophagy related): acts upstream of or within, ISO
- Ntf3 (neurotrophin 3): involved in, IEA

Genes annotated directly: involved in, ISS; IEA; ISO (6):
- Pepd (peptidase D)
- Kank2 (KN motif and ankyrin repeat domains 2)
- Tigar (Trp53 induced glycolysis regulatory phosphatase)
- Xpnpep1 (X-prolyl aminopeptidase (aminopeptidase P) 1, soluble)
- Wfs1 (wolframin ER transmembrane glycoprotein)
- Nup62 (nucleoporin 62)

Identifier: GO:0043069
Synonyms: down regulation of programmed cell death; down-regulation of programmed cell death; downregulation of programmed cell death
Parent terms: is a regulation of programmed cell death; is a negative regulation of cellular process
Regulates: negatively regulates programmed cell death
Child terms with annotated genes: negative regulation of apoptotic process (1064); negative regulation of retinal cell programmed cell death (3); negative regulation of programmed necrotic cell death (21); negative regulation of ferroptosis (24); negative regulation of hydrogen peroxide-mediated programmed cell death (12); negative regulation of autophagic cell death (4); negative regulation of cornification (1)
